Organism: Homo sapiens
Source: Human Phenotype Ontology gene annotations

Genes with this phenotype in their diseases (1):
- GDF5 (growth differentiation factor 5): brachydactyly type C (OMIM:113100, frequent)

Phenotype: Enlarged epiphysis of the proximal phalanx of the 2nd finger
Identifier: HP:0009527
Synonyms: Enlarged end part of innermost long bone of index finger; Large epiphysis of proximal index finger phalanx
Parent terms: is a Enlarged epiphyses of the 2nd finger; is a Abnormality of the epiphysis of the proximal phalanx of the 2nd finger; is a Enlarged epiphyses of the proximal phalanges of the hand
